negative regulation of female receptivity (GO:0007621)
Drosophila melanogaster, FlyEnrichr library GO Biological Process 2018

Set type: genes annotated to a Gene Ontology biological process

Genes (18):
Abd-B, Acp32CD, Acp33A, Acp36DE, Acp98AB, antr, aqrs, Dup99B, EbpII, egh, Esp, frma, hdly, intr, Sems, SIFa, SP, SPR
